Organism: Homo sapiens
Source: Gene Ontology annotations
Aspect: molecular function
Evidence codes: IBA biological aspect of ancestor; IDA direct assay; IEA electronic annotation

Genes annotated directly (4):
- EIF4A3 (eukaryotic translation initiation factor 4A3): enables, IEA
- SECISBP2 (SECIS binding protein 2): enables, IDA PMID:35709277; IEA; IBA
- SECISBP2L (SECIS binding protein 2 like): enables, IEA
- EEFSEC (eukaryotic elongation factor, selenocysteine-tRNA specific): enables, IEA

GO term: selenocysteine insertion sequence binding
Binding to a selenocysteine insertion sequence (SECIS), a regulatory sequence within mRNA which directs incorporation of a selenocysteine at a stop codon (UGA) during translation.
Identifier: GO:0035368
Synonyms: SECIS binding
Parent terms: is a mRNA binding
